# mRNA cleavage stimulating factor complex

Organism: Dictyostelium discoideum
Source: Gene Ontology annotations
Aspect: cellular component
Evidence codes: IBA biological aspect of ancestor; IEA electronic annotation

A protein complex required for mRNA cleavage but not for poly(A) addition.

Genes annotated directly (2):
- cstf1 (WD40 repeat-containing protein): part of, IEA; IBA
- cstf3 (cleavage stimulation factor subunit 3): part of, IBA

Identifier: GO:0005848
Parent terms: is a mRNA cleavage factor complex
